Organism: Homo sapiens
Source: Enrichr library Rummagene kinases
Set type: gene sets mined from supplementary tables of open-access papers
Resource: https://rummagene.com/

Genes (17):
- ADCY9 (adenylate cyclase 9)
- DUSP4 (dual specificity phosphatase 4)
- ABCC3 (ATP binding cassette subfamily C member 3)
- ZMIZ1 (zinc finger MIZ-type containing 1)
- SETD2 (SET domain containing 2, histone lysine methyltransferase)
- ATP9A (ATPase phospholipid transporting 9A)
- RGS16 (regulator of G protein signaling 16)
- PTPN3 (protein tyrosine phosphatase non-receptor type 3)
- UBE2K (ubiquitin conjugating enzyme E2 K)
- DUSP1 (dual specificity phosphatase 1)
- CD55 (CD55 molecule (Cromer blood group))
- MYLK (myosin light chain kinase)
- ALDH3A2 (aldehyde dehydrogenase 3 family member A2)
- CASK (calcium/calmodulin dependent serine protein kinase)
- CYP1B1 (cytochrome P450 family 1 subfamily B member 1)
- KDM4C (lysine demethylase 4C)
- DUSP5 (dual specificity phosphatase 5)

Gene set: PMC4488231-pone.0131141.s003.pdf-1-TRIB1 TRIB1
Study: PMC4488231
